Organism: Rattus norvegicus
Source: Gene Ontology annotations
Aspect: molecular function
Evidence codes: EXP inferred from experiment; IBA biological aspect of ancestor; IDA direct assay; IEA electronic annotation; ISO sequence orthology; ISS sequence or structural similarity

Genes annotated directly (1):
- Gatm: enables, IDA PMID:2257950; EXP PMID:6766137; IEA; ISS; 2 more

GO term: glycine amidinotransferase activity
Catalysis of the reaction: L-arginine + glycine = L-ornithine + guanidinoacetate.
Identifier: GO:0015068
Parent terms: is a amidinotransferase activity
